Organism: Mus musculus
Source: MSigDB 2026.2.Mm, Mammalian Phenotype Ontology

Members (6):
Slc37a4, Dck, Il2rg, Psmb10, Diaph1, Traf6

Gene set: MP_ABSENT_SPLEEN_WHITE_PULP
absence of the parenchymatous tissue of the spleen that surrounds splenic blood vessels, consists of compact masses of lymphatic cells and is where foreign material removed from the blood is used to initiate an immune reaction that results in the production of antibodies
Exact source: MP:0005046
